# heparan sulfate 2-sulfotransferase activity

Organism: Canis lupus familiaris
Source: Gene Ontology annotations
Aspect: molecular function
Evidence codes: IBA biological aspect of ancestor; IEA electronic annotation

Catalysis of the reaction: 3'-phosphoadenosine 5'-phosphosulfate + heparan sulfate = adenosine 3',5'-bisphosphate + heparan sulfate 2-O-sulfate; results in 2-O-sulfation of iduronic acid residues in heparan sulfate.

Genes annotated directly (1):
- HS2ST1 (heparan sulfate 2-O-sulfotransferase 1): enables, IBA; IEA

Identifier: GO:0004394
Synonyms: heparan sulfate 2-O-sulfotransferase activity; heparan-sulfate 2-O-sulphotransferase activity
Parent terms: is a heparan sulfate sulfotransferase activity
